# nerve

Organism: Mus musculus
Source: Alliance of Genome Resources curated wild-type expression
Aspect: anatomical structure
Further genes annotated only to more specific terms: 1714

Genes expressed here (57):
- Axl (AXL receptor tyrosine kinase): (TS28, knock-in reporter)
- B3galt2 (UDP-Gal:betaGlcNAc beta 1,3-galactosyltransferase, polypeptide 2): (TS28, knock-in reporter)
- Calb2 (calbindin 2): (TS28, immunohistochemistry) PMID:16493690
- Calca (calcitonin/calcitonin-related polypeptide, alpha): (TS28, immunohistochemistry) PMID:1317267
- Capn5 (calpain 5): (TS28, knock-in reporter)
- Casp12 (caspase 12): (TS28, knock-in reporter)
- Cdh2 (cadherin 2): (TS23, immunohistochemistry) PMID:12865344
- Cdh6 (cadherin 6): (TS24, RNA in situ) PMID:9675053; (TS20, RNA in situ) PMID:9126293
- Chst3 (carbohydrate sulfotransferase 3): (TS28, knock-in reporter)
- Cxcl1 (C-X-C motif chemokine ligand 1): (TS20, immunohistochemistry) PMID:11444905
- Dag1 (dystroglycan 1): (TS27, immunohistochemistry) PMID:12843252
- Etv1 (ets variant 1): (TS28, knock-in reporter) PMID:16493690; (TS27, knock-in reporter) PMID:16493690
- Etv4 (ets variant 4): (TS27, knock-in reporter) PMID:16493690
- Fzd1 (frizzled class receptor 1): (TS28, knock-in reporter)
- Gap43 (growth associated protein 43): (TS27, immunohistochemistry) PMID:20109530; (TS23, immunohistochemistry) PMID:20109530; 1 more
- Gnrh1 (gonadotropin releasing hormone 1): (TS25, immunohistochemistry) PMID:27137492; (TS20, immunohistochemistry) PMID:27137492; 1 more
- Grk5 (G protein-coupled receptor kinase 5): (TS28, knock-in reporter)
- Hspg2 (perlecan (heparan sulfate proteoglycan 2)): (TS26, immunohistochemistry) PMID:9337134
- Itga6 (integrin alpha 6): (TS20, RNA in situ) PMID:8573717
- L1cam (L1 cell adhesion molecule): (TS26, immunohistochemistry) PMID:10357937
- Mapkapk2 (MAP kinase-activated protein kinase 2): (TS28, knock-in reporter)
- Megf9 (multiple EGF-like-domains 9): (TS27, immunohistochemistry) PMID:16981854; (TS26, immunohistochemistry) PMID:16981854
- Metrn (meteorin, glial cell differentiation regulator): (TS20, RNA in situ) PMID:19243017
- Mmp17 (matrix metallopeptidase 17): (TS28, knock-in reporter)
- Mybl2 (Myb proto-oncogene like 2): (TS23, RNA in situ) PMID:8808690
- Ncam1 (neural cell adhesion molecule 1): (TS28, immunohistochemistry) PMID:9815282; (TS22, immunohistochemistry) PMID:12489161
- Nefh (neurofilament, heavy polypeptide): (TS27, immunohistochemistry) PMID:23948231
- Nefm (neurofilament, medium polypeptide): (TS22, immunohistochemistry) PMID:16691566; (TS21, immunohistochemistry) PMID:9144415; 9 more
- Ngfr (nerve growth factor receptor (TNFR superfamily, member 16)): (TS27, immunohistochemistry) PMID:12843252
- Nos2 (nitric oxide synthase 2, inducible): (TS26, immunohistochemistry) PMID:9237484
- Npas1 (neuronal PAS domain protein 1): (TS26, immunohistochemistry) PMID:17110583
- Nrg3 (neuregulin 3): (TS21, immunohistochemistry) PMID:16140987
- Nrp1 (neuropilin 1): (TS19, immunohistochemistry) PMID:22025255; (TS21, RNA in situ) PMID:18489001; 2 more
- Nrp2 (neuropilin 2): (TS22, RNA in situ) PMID:18489001; (TS17, RNA in situ) PMID:18489001
- Ntrk2 (neurotrophic tyrosine kinase, receptor, type 2): (TS20, RNA in situ) PMID:18760367
- P2rx3 (purinergic receptor P2X, ligand-gated ion channel, 3): (TS28, immunohistochemistry) PMID:24961238; (TS22, immunohistochemistry) PMID:24378336
- Pdgfa (platelet derived growth factor, alpha): (TS22, immunohistochemistry) PMID:7649812; (TS23, immunohistochemistry) PMID:7649812; 1 more
- Pdgfb (platelet derived growth factor subunit B): (TS23, immunohistochemistry) PMID:7649812; (TS21, immunohistochemistry) PMID:7649812
- Pdgfra (platelet derived growth factor receptor, alpha polypeptide): (TS21, immunohistochemistry) PMID:7649812; (TS23, immunohistochemistry) PMID:7649812; 1 more
- Pdgfrb (platelet derived growth factor receptor, beta polypeptide): (TS21, immunohistochemistry) PMID:7649812; (TS23, immunohistochemistry) PMID:7649812
- Plxna3 (plexin A3): (TS20, RNA in situ) PMID:18489001
- Plxna4 (plexin A4): (TS20, RNA in situ) PMID:18489001
- Prkag1 (protein kinase, AMP-activated, gamma 1 non-catalytic subunit): (TS20, immunohistochemistry) PMID:22683324
- Prkag3 (protein kinase, AMP-activated, gamma 3 non-catalytic subunit): (TS20, immunohistochemistry) PMID:22683324
- Prss12 (serine protease 12 neurotrypsin (motopsin)): (TS28, knock-in reporter)
- Sema6c (sema domain, transmembrane domain (TM), and cytoplasmic domain, (semaphorin) 6C): (TS28, knock-in reporter)
- Slc40a1 (solute carrier family 40 (iron-regulated transporter), member 1): (TS28, knock-in reporter)
- Slc8a1 (solute carrier family 8 (sodium/calcium exchanger), member 1): (TS27, knock-in reporter) PMID:12502569
- Sostdc1 (sclerostin domain containing 1): (TS28, knock-in reporter) PMID:23994639
- Sox10 (SRY (sex determining region Y)-box 10): (TS20, knock-in reporter) PMID:11156606
- Sparcl1 (SPARC-like 1): (TS28, immunohistochemistry) PMID:27792272; (TS26, immunohistochemistry) PMID:27792272
- Tgfbr1 (transforming growth factor, beta receptor I): (TS20, immunohistochemistry) PMID:9879710; (TS23, immunohistochemistry) PMID:9879710; 5 more
- Tgfbr2 (transforming growth factor, beta receptor II): (TS21, immunohistochemistry) PMID:9879710; (TS24, immunohistochemistry) PMID:9879710; 5 more
- Tph1 (tryptophan hydroxylase 1): (TS27, immunohistochemistry) PMID:16989820; (TS28, immunohistochemistry) PMID:16989820
- Tph2 (tryptophan hydroxylase 2): (TS27, immunohistochemistry) PMID:16989820; (TS28, immunohistochemistry) PMID:16989820
- Tubb3 (tubulin, beta 3 class III): (TS22, immunohistochemistry) PMID:24378336
- Uchl1 (ubiquitin carboxy-terminal hydrolase L1): (TS22, immunohistochemistry) PMID:10096602; (TS22, immunohistochemistry) PMID:12216988; 8 more

Identifier: EMAPA:32808
Parent terms: part of nervous system
Child terms with annotated genes: spinal nerve (123); central nervous system nerve (17); cranial nerve (1591); peripheral nerve (288); nerve of male reproductive system (3); nerve of urinary system (34); trunk nerve (1); limb nerve (13); enteric nerve (1); autonomic nerve (24)
